# phenylpropanoid biosynthetic process

Organism: Arabidopsis thaliana
Source: Gene Ontology annotations
Aspect: biological process
Evidence codes: IDA direct assay; IEA electronic annotation; IMP mutant phenotype; TAS traceable author statement

The chemical reactions and pathways resulting in the formation of aromatic derivatives of trans-cinnamic acid.

Genes annotated directly (9):
- APX1 (ascorbate peroxidase 1): acts upstream of or within, IMP PMID:31040279
- AT4G11180 (Disease resistance-responsive (dirigent-like protein) family protein): acts upstream of or within, IMP PMID:33751095
- AT3G13610 (2-oxoglutarate (2OG) and Fe(II)-dependent oxygenase superfamily protein): acts upstream of or within, IMP PMID:23735511
- ALDH2C4 (aldehyde dehydrogenase 2C4): acts upstream of or within, IDA PMID:14729911
- FAH1: acts upstream of or within, TAS PMID:16167893; TAS PMID:8692910 | involved in, IEA
- 4CL5 (4-coumarate:CoA ligase 5): acts upstream of or within, IDA PMID:16099486
- C4H (cinnamate-4-hydroxylase): acts upstream of or within, TAS PMID:9085570; TAS PMID:9085571
- PAL2 (phenylalanine ammonia-lyase 2): acts upstream of or within, TAS PMID:7888622
- CYP98A3 (cytochrome P450, family 98, subfamily A, polypeptide 3): acts upstream of or within, IMP PMID:11429408; IMP PMID:16377748

Genes annotated directly: involved in, IEA (17):
- ALP (aleurain-like protease)
- AT3G45310 (Cysteine proteinases superfamily protein)
- AT4G26220 (S-adenosyl-L-methionine-dependent methyltransferases superfamily protein)
- ATCAD4 (GroES-like zinc-binding alcohol dehydrogenase family protein)
- CAD1
- CAD2 (cinnamyl alcohol dehydrogenase homolog 2)
- CAD3 (cinnamyl alcohol dehydrogenase homolog 3)
- CAD5 (cinnamyl alcohol dehydrogenase 5)
- CAD6 (cinnamyl alcohol dehydrogenase 6)
- CAD9 (cinnamyl alcohol dehydrogenase 9)
- CCOAMT (caffeoyl-CoA 3-O-methyltransferase)
- CCoAOMT1 (S-adenosyl-L-methionine-dependent methyltransferases superfamily protein)
- CCR1
- CCR2
- ELI3-1 (cinnamyl alcohol dehydrogenase 7)
- ELI3-2 (cinnamyl alcohol dehydrogenase 8)
- TSM1 (S-adenosyl-L-methionine-dependent methyltransferases superfamily protein)

Further genes annotated to more specific terms (75):
AT2G22420, AT2G39430, MYB63, TT10, FAR1, PRR1, AT3G24020, CTL2, AT4G34540, BGLU41, BGLU46, LAC17, PAL4, ABCG11, PRX52, ESB1, BDG1, KCS2, FACT, MYB39, DGD1, LDOX, AT4G39230, GT72B1, AT3G12900,
BGLU47, UGT78D2, AT1G75290, CYP82C4, TT2, ABCG2, ABCG6, PRR2, AT4G11190, MTO3, AT5G12270, AT4G11210, BGAL8, FAR4, AT5G66390, CYP86B1, LAC11, AT1G55290, BGLU45, ABCG20, TT4, TT12, PAL1, PAL3, CER9,
AT3G55230, MYB92, AT1G28680, MYB58, FAR8, TRA2, DIR6, FAR5, GPAT5, AT4G13580, MYB3, HCT, AT1G75300, OMT1, DIR5, AHA10, AT1G07730, BGLU40, FAR7, CYP86A1, MYBL2, RWP1, DFB, AT1G75280, IRX12

Identifier: GO:0009699
Synonyms: phenylpropanoid anabolism; phenylpropanoid biosynthesis; phenylpropanoid formation; phenylpropanoid synthesis
Parent terms: is a phenylpropanoid metabolic process; is a secondary metabolite biosynthetic process
Child terms with annotated genes: chalcone biosynthetic process (1); cinnamic acid biosynthetic process (5); cinnamic acid ester biosynthetic process (1); coumarin biosynthetic process (9); lignan biosynthetic process (12); lignin biosynthetic process (43); proanthocyanidin biosynthetic process (6); suberin biosynthetic process (20)
